# GOBP_NEGATIVE_REGULATION_OF_SISTER_CHROMATID_COHESION

Organism: Mus musculus
Source: MSigDB 2026.2.Mm, GO biological process

negative regulation of sister chromatid cohesion

Members (6):
- Atrx (ATRX, chromatin remodeler)
- Naa10 (N(alpha)-acetyltransferase 10, NatA catalytic subunit)
- Recql4 (RecQ protein-like 4)
- Tnks (tankyrase, TRF1-interacting ankyrin-related ADP-ribose polymerase)
- Trir (telomerase RNA component interacting RNase)
- Wapl (WAPL cohesin release factor)

Exact source: GO:0045875
